# azurophil granule membrane

Organism: Rattus norvegicus
Source: Gene Ontology annotations
Aspect: cellular component
Evidence codes: ISO sequence orthology

The lipid bilayer surrounding an azurophil granule, a primary lysosomal granule found in neutrophil granulocytes that contains a wide range of hydrolytic enzymes and is released into the extracellular fluid.

Genes annotated directly (2):
- Vamp7 (vesicle-associated membrane protein 7): located in, ISO
- Vamp8 (vesicle-associated membrane protein 8): located in, ISO

Shown not to apply (1):
- Vamp1 (vesicle-associated membrane protein 1): located in, ISO

Identifier: GO:0035577
Synonyms: primary granule membrane
Parent terms: is a lysosomal membrane; is a secretory granule membrane; part of azurophil granule
